Organism: Homo sapiens
Source: CellMarker 2.0
Tissue: Endometrium
Condition: Endometrial Cancer

Marker genes (4):
- CD2 (CD2 molecule): experiment (PMID 34233737)
- CD3D (CD3 delta subunit of T-cell receptor complex): experiment (PMID 34233737)
- CD3E (CD3 epsilon subunit of T-cell receptor complex): experiment (PMID 34233737)
- CD3G (CD3 gamma subunit of T-cell receptor complex): experiment (PMID 34233737)

Cell type: T cell, Endometrium, Endometrial Cancer
Cell Ontology: CL:0000084
Papers: Single-cell transcriptomic analysis of endometriosis provides insights into fibroblast fates and immune cell heterogeneity. Cell & bioscience 2021 (PMID 34233737)
